primary autosomal recessive microcephaly 21
Rattus norvegicus, Alliance of Genome Resources disease annotations

A primary autosomal recessive microcephaly that has material basis in homozygous mutation in the NCAPD2 gene on chromosome 12p13.

Identifier: DOID:0051032
Synonyms: MCPH21
Parent terms: is a autosomal recessive primary microcephaly
Evidence codes: IEA electronic annotation

Associated genes (1):
- Ncapd2 (non-SMC condensin I complex, subunit D2): implicated via orthology, IEA based on NCAPD2 (Hsa)
